Gene set: 18310505-TableS8
Species: Homo sapiens
Database: Harmonizome dataset GeneSigDB Published Gene Signatures
Study: PMID:18310505
Link: http://genesigdb.org/genesigdb/signaturedetail.jsp?signatureId=18310505-TableS8
Set type: PubMedID
Association: gene-PubMedID associations by PubMedID of publication reporting gene signature
Measurement: association by data aggregation

Genes (273):
ALDH2, NQO1, QDPR, TXNIP, CRK, S100A12, ALDOC, MARCHF2, SERINC1, APOB, C6, ZBTB16, RHOQ, NIPSNAP3B, CYB5R1, SLC16A7, TNIP1, SAA2, DNAJB12, PEX5, TACC1, GPX1, CD151, CES1, CAVIN1,
LMOD1, CRYAB, APOLD1, LMBRD1, FOSB, CERT1, S100B, CLSTN2, MAOA, FYCO1, GCHFR, GABARAPL3, HSPB7, KTN1, MAP1LC3B, RRAS, SPIDR, PTENP1, ADRB2, GHITM, ARIH1, CLMN, ARHGEF15, BCAP31, CDC42EP2,
EMC3, COBLL1, MAOB, RHOB, SOCS2, GDPD5, PXDC1, STAT5B, NPY1R, UVRAG, EPS8, PALM2AKAP2, DLC1, BAG3, PARVA, GPX4, AREG, SELE, AHNAK, TKT, NPY5R, SLCO4A1, SNCG, BNIP3L, S100A8,
CYP4B1, STX11, GSN, ACAT1, CAV2, PIGP, MYO1C, ABHD6, SLC35G2, MCF2L, S100A9, IL6, FCN3, MBNL2, MITF, NR4A1, EIF1, TNS2, CREBL2, OSBPL1A, YBX3, RNF130, MT1F, MYL9, ID4,
CLDN5, ETF1, FHL1, TESK1, IRS2, NNMT, PDE2A, HBA1, LITAF, LMCD1, ITPK1, PISD, CFLAR, TIMP3, PCK2, MT1X, HBB, ZNF394, FGF1, VWF, BCL2L13, TALDO1, ADM, STEAP4, EIF5,
CD59, TK2, TRIB1, SYNE3, IFITM2, SLC29A1, HCAR3, SNN, MT1E, BCL7B, TSPAN7, PTEN, VTI1B, FHL5, EGFR, MTA2, CAPN2, ANXA11, DUSP3, TAGLN, AGTR1, MCAM, PDXK, DAPK2, TANK,
CSF3R, GADD45B, PGA3, ANG, ADH1C, DIXDC1, EPAS1, AVPI1, FOS, ETS2, SELP, PCYOX1, ABLIM1, KLF6, ICA1, TUBB6, CSF3, PER1, TMBIM1, CEBPB, SQOR, IL6ST, DMTN, CPM, ITGB1BP1,
NFKBIA, UGP2, MYOC, FGF2, TJP2, BCL2, STS, RAI2, HLA-E, LILRB3, HBG2, ADAMTS1, KLF11, CDC37L1, MYC, RBPMS, ADGRG1, PFKFB1, CCDC69, EIF4EBP2, MOCS1, SOX17, AQP7, MAPT, MTARC1,
ICAM1, RASIP1, DSG2, NR4A3, MGLL, CHPT1, PDZD2, TNS1, S100A1, SPTBN1, BTG2, FADS3, METTL5, LAMB3, ARID5B, TMEM230, MT1G, CDKN1C, ECHDC3, JUNB, MDH1, CDV3, SLC1A1, POLR2L, FUT1,
SLC66A2, CXCL2, CIDEA, IL1R2, RTN4, ZFP36, DDR1, KCNIP2, SLC27A2, PNPLA2, FCGR3B, GLYAT, SORBS1, CCN5, SWAP70, MT2A, MMRN2, CDKN1A, PHLDA3, CSN1S1, BCL2A1, SUCLG1, ZDHHC3, SPR, BHMT2,
RNF10, PPP2R5A, FPR1, KLF4, VEGFB, DUSP1, MLX, FAM107A, MAP3K5, PPP1R15A, SLC31A2, GLRX, PCBP1, LDLR, CCNH, ACADL, CRIM1, NMT2, RIDA, DHRS3, ATP6V1E1, EPHX1, PDE8B
